# interopercle

Organism: Danio rerio
Source: ZFIN single-gene phenotypes, by affected structure or process
Aspect: zebrafish anatomy

Dermal bone that is located anterior to the subopercle and lying below and slightly ventral to the horizontal limb of the preopercle. The interopercle is a paired bone.

Genes whose perturbation gives this phenotype (1):
- ihha (Indian hedgehog signaling molecule a): (fused with subopercle) ihha<hu2131/hu2131> ZDB-PUB-120529-44

Identifier: ZFA:0000674
Synonyms: interopercles
Parent terms: is a dermal bone; part of opercular flap; part of dermatocranium; part of dorsal hyoid arch
